Organism: Homo sapiens
Source: Human Phenotype Ontology gene annotations

Genes with this phenotype in their diseases (2):
- KLF1 (KLF transcription factor 1): congenital dyserythropoietic anemia type IVb (OMIM:620969, 6/6)
- PKLR (pyruvate kinase L/R): pyruvate kinase deficiency of red cells (OMIM:266200, 1/1); Hemolytic anemia due to red cell pyruvate kinase deficiency (ORPHA:766, very frequent)

Phenotype: Reduced red cell pyruvate kinase level
Decrease in the level of pyruvate kinase (PK) within erythrocytes. PK catalyzes the reaction: ATP + pyruvate = ADP + phosphoenolpyruvate.
Identifier: HP:0025109
Synonyms: Reduced erythrocyte pyruvate kinase activity
Parent terms: is a Abnormal erythrocyte enzyme concentration or activity
